Organism: Drosophila melanogaster
Source: Alliance of Genome Resources disease annotations
Evidence codes: IEA electronic annotation

Associated genes (1):
- Alg2 (ALG2, alpha-1,3/1,6-mannosyltransferase): implicated via orthology, IEA based on ALG2 (Hsa)

Disease: congenital disorder of glycosylation Ii
A congenital disorder of glycosylation I that is characterized by iris coloboma, cataract, infantile spasms, developmental delay and abnormal coagulation factors and has material basis in compound heterozygous mutation in the ALG2 gene on chromosome 9q22.
Identifier: DOID:0080561
Synonyms: ALG2-CONGENITAL DISORDER OF GLYCOSYLATION; CDG1I; CDG Ii; CDGIi; congenital disorder of glycosylation 1i; congenital disorder of glycosylation type 1I
Parent terms: is a congenital disorder of glycosylation type I; is a autosomal recessive disease
